Phenotype: Abnormal hairshaft morphology
Species: Homo sapiens
Database: Human Phenotype Ontology gene annotations
Description: An abnormal structure of the hairshaft, i.e., of the nongrowing portion of a hair that protrudes from the skin.
Identifier: HP:0003328
Parent terms: is a Abnormal hair morphology
Child terms with annotated genes: Pili canaliculi (6); Hair shafts flattened at irregular intervals and twisted through 180 degrees about their axes (1); Pili torti (18); Trichorrhexis nodosa (14); Trichorrhexis invaginata (1); Monilethrix (3); Trichoschisis (1); Reduced hair sulfur content (1); Tiger tail banding (11)

Genes with this phenotype in their diseases (1):
- SPINK5 (serine peptidase inhibitor Kazal type 5): Netherton syndrome (ORPHA:634, very frequent)

Further genes annotated to more specific terms (39):
CLCN6 HEPHL1 GTF2H5 KRT25 ASL SKIC3 KRT85 DSG4 MPLKIP CDH3 KRT81 SKIC2 WRN RNF113A ERCC3 PEX1 PORCN KDF1 PADI3 KRT83 MARS1 DBR1 TGM3 CARS1 TARS1
ST14 GTF2E2 NECTIN1 ATP7A BCS1L LMNA GAN NECTIN4 PEX6 AARS1 GJA1 TP63 TCHH ERCC2
